Relations of Homo sapiens SMPD1 in MSigDB transcription factor motif sets, through Pathway Commons

SMPD1 has its expression controlled by ESR1; ESRRA; STAT5A; STAT5B.